PMC5564811-oncotarget-08-49839.nxml--Up-gene
Homo sapiens, Enrichr library Rummagene signatures

Study: PMC5564811
Set type: gene sets mined from supplementary tables of open-access papers
Resource: https://rummagene.com/

Labelled up (20):
ASL, FABP1, PKM, SLC28A1, CP, SERPINA1, CLCF1, ALDH1A1, P4HB, CFI, EEF1A1, EEF1A1P5, SDHA, FGG, C3, VIM, ACSS1, FTL, IMMP2L, HDAC8
